Organism: Rattus norvegicus
Source: Gene Ontology annotations
Aspect: molecular function
Evidence codes: IBA biological aspect of ancestor; IDA direct assay; IEA electronic annotation; ISO sequence orthology; ISS sequence or structural similarity; TAS traceable author statement

Genes annotated directly (6):
- Akr1c14 (aldo-keto reductase family 1, member C14): enables, IDA PMID:1922097
- Akr1c8 (aldo-keto reductase family 1 member C8): enables, IBA
- Hsd17b11: enables, IBA; IEA; ISO
- Hsd17b13: enables, IBA
- Akr1d1 (aldo-keto reductase family 1, member D1): enables, IBA
- Hsd3b5: enables, TAS PMID:2249649

Shown not to apply (3):
- Rdh14: enables, ISO
- Hsdl2: enables, ISO
- Hsdl1: enables, ISS; ISO

Further genes annotated to more specific terms (36):
Srd5a3 Akr1b10 Dhrs9 Hsd11b1 Hsd17b6 Akr1c2 Hsd17b3 Hsd17b2 Hsd17b7 Srd5a2 Sdr42e2 Hsd17b8 Akr1c19 Akr1c1 Dhrs11 Akr1b15 Akr1c13 Hsd11b2 Srd5a1 Akr1c12l1 Hsd3b1 Rdh5 Hsd17b4 Hsd3b3 Rdh16
Rdh8 Cbr3 Sdr42e1 Hsd17b10 Nsdhl Akr1c12 Hsd17b12 Hsd3b2 Akr1c3 Hsd17b1 Dhrs4

GO term: steroid dehydrogenase activity
Catalysis of an oxidation-reduction (redox) reaction in which one substrate is a sterol derivative.
Identifier: GO:0016229
Parent terms: is a oxidoreductase activity
Child terms with annotated genes: steroid dehydrogenase activity, acting on the CH-OH group of donors, NAD or NADP as acceptor (39); steroid dehydrogenase activity, acting on the CH-CH group of donors (4)
